Organism: Danio rerio
Source: Gene Ontology annotations
Aspect: molecular function
Evidence codes: IEA electronic annotation

Genes annotated directly (1):
- mgmt (O-6-methylguanine-DNA methyltransferase): enables, IEA

GO term: methylated-DNA-[protein]-cysteine S-methyltransferase activity
Catalysis of the reaction: DNA (containing 6-O-methylguanine) + (protein)-L-cysteine = DNA (without 6-O-methylguanine) + protein S-methyl-L-cysteine.
Identifier: GO:0003908
Synonyms: DNA-6-O-methylguanine:[protein]-L-cysteine S-methyltransferase activity; MGMT
Parent terms: is a S-methyltransferase activity; is a protein methyltransferase activity
